negative regulation of lipid transport
Homo sapiens, Harmonizome dataset GO Biological Process Annotations

Any process that stops, prevents, or reduces the frequency, rate or extent of the directed movement of lipids into, out of or within a cell, or between cells, by means of some agent such as a transporter or pore. (Gene Ontology, GO_0032369)

Link: http://amigo.geneontology.org/amigo/term/GO:0032369
Set type: biological process
Association: gene-biological process associations from curated gene annotations
Measurement: association by literature curation

Genes (24):
APOC2, AKT2, NR1H2, AKT1, CRY1, ITGB3, EGF, AGTR2, NFKB1, APOA2, PLA2R1, PLA2G10, NR1H3, ITGAV, APOC3, THBS1, APOC1, SREBF2, CYP4F2, PTPN11, ABCG8, ABCG5, SHH, IRS2
